LEP (AT5G13910)
Arabidopsis thaliana, AGRIS AtRegNet

Confirmed direct targets, PMID 25533953 (2):
GXM3, IRX6
